Gene list: SOX17
Species: Homo sapiens
Database: Harmonizome dataset Pathway Commons Protein-Protein Interactions
Description: SRY (sex determining region Y)-box 17. This gene encodes a member of the SOX (SRY-related HMG-box) family of transcription factors involved in the regulation of embryonic development and in the determination of the cell fate. The encoded protein may act as a transcriptional regulator after forming a protein complex with other proteins. [provided by RefSeq, Jul 2008] (NCBI Entrez Gene Database, 64321)
Link: http://www.ncbi.nlm.nih.gov/gene/64321
Set type: interacting protein
Association: protein-protein associations from low-throughput or high-throughput protein-protein interaction data
Measurement: association by data aggregation

Genes (2):
- CTNNB1 (catenin beta 1)
- HNF4A (hepatocyte nuclear factor 4 alpha)
